heme A synthase activity
Candida albicans SC5314, Gene Ontology annotations

Catalysis of the reaction: Fe(II)-heme o + 2 acceptor + H2O = Fe(II)-heme a + 2 acceptor-H2. The conversion of heme o to heme a occcurs by two successive hydroxylations of the methyl group at C8 using water as the oxygen source. The first hydroxylation forms heme i, the second hydroxylation results in an unstable dihydroxymethyl group, which spontaneously dehydrates, resulting in the formyl group of heme A.

Identifier: GO:0120547
Parent terms: is a oxidoreductase activity, acting on CH or CH2 groups
Aspect: molecular function
Evidence codes: IBA biological aspect of ancestor

Genes annotated directly (1):
- COX15 (Cox15p): enables, IBA
